microRNA set: Adrenocortical Adenoma
Species: Homo sapiens
Database: miEAA, MNDR precursor

microRNAs (141):
hsa-let-7a-1, hsa-let-7a-2, hsa-let-7a-3, hsa-let-7f-1, hsa-let-7f-2, hsa-mir-1-1, hsa-mir-1-2, hsa-mir-101-1, hsa-mir-101-2, hsa-mir-103a-1, hsa-mir-103a-2, hsa-mir-103b-1, hsa-mir-103b-2, hsa-mir-105-1, hsa-mir-105-2, hsa-mir-1184-1, hsa-mir-1233-1, hsa-mir-1233-2, hsa-mir-124-1, hsa-mir-124-2, hsa-mir-124-3, hsa-mir-125b-1, hsa-mir-125b-2, hsa-mir-128-1, hsa-mir-128-2,
hsa-mir-1285-1, hsa-mir-1285-2, hsa-mir-129-1, hsa-mir-129-2, hsa-mir-1302-1, hsa-mir-1302-2, hsa-mir-1302-3, hsa-mir-1302-4, hsa-mir-1302-5, hsa-mir-1302-6, hsa-mir-1302-7, hsa-mir-1302-8, hsa-mir-133a-1, hsa-mir-133a-2, hsa-mir-135a-1, hsa-mir-135a-2, hsa-mir-138-1, hsa-mir-138-2, hsa-mir-151a, hsa-mir-153-1, hsa-mir-153-2, hsa-mir-16-1, hsa-mir-16-2, hsa-mir-181a-1, hsa-mir-181a-2,
hsa-mir-181b-1, hsa-mir-181b-2, hsa-mir-194-1, hsa-mir-194-2, hsa-mir-196a-1, hsa-mir-196a-2, hsa-mir-1972-1, hsa-mir-199a-1, hsa-mir-199a-2, hsa-mir-19b-1, hsa-mir-19b-2, hsa-mir-203a, hsa-mir-218-1, hsa-mir-218-2, hsa-mir-24-1, hsa-mir-24-2, hsa-mir-26a-1, hsa-mir-26a-2, hsa-mir-29b-1, hsa-mir-29b-2, hsa-mir-30c-1, hsa-mir-30c-2, hsa-mir-3130-1, hsa-mir-3130-2, hsa-mir-3179-1,
hsa-mir-3179-2, hsa-mir-3179-3, hsa-mir-320b-1, hsa-mir-320b-2, hsa-mir-320c-1, hsa-mir-320c-2, hsa-mir-320d-1, hsa-mir-320d-2, hsa-mir-329-1, hsa-mir-329-2, hsa-mir-371a, hsa-mir-376a-1, hsa-mir-376a-2, hsa-mir-378d-1, hsa-mir-378d-2, hsa-mir-450a-1, hsa-mir-450a-2, hsa-mir-451a, hsa-mir-486-1, hsa-mir-509-1, hsa-mir-509-2, hsa-mir-509-3, hsa-mir-512-1, hsa-mir-512-2, hsa-mir-513a-1,
hsa-mir-513a-2, hsa-mir-514a-1, hsa-mir-514a-2, hsa-mir-514a-3, hsa-mir-515-1, hsa-mir-515-2, hsa-mir-516a-1, hsa-mir-516a-2, hsa-mir-516b-1, hsa-mir-516b-2, hsa-mir-518a-1, hsa-mir-518a-2, hsa-mir-519a-1, hsa-mir-519a-2, hsa-mir-521-1, hsa-mir-521-2, hsa-mir-526a-1, hsa-mir-526a-2, hsa-mir-548a-1, hsa-mir-548a-2, hsa-mir-548a-3, hsa-mir-548d-1, hsa-mir-548d-2, hsa-mir-550a-1, hsa-mir-550a-2,
hsa-mir-550a-3, hsa-mir-550b-1, hsa-mir-550b-2, hsa-mir-663a, hsa-mir-664a, hsa-mir-7-1, hsa-mir-7-2, hsa-mir-7-3, hsa-mir-9-1, hsa-mir-9-2, hsa-mir-9-3, hsa-mir-92a-1, hsa-mir-92a-2, hsa-mir-941-1, hsa-mir-941-3, hsa-mir-941-4
